Organism: Homo sapiens
Source: Gene Ontology annotations
Aspect: molecular function
Evidence codes: EXP inferred from experiment; IBA biological aspect of ancestor; IDA direct assay; IEA electronic annotation; ISS sequence or structural similarity

Genes annotated directly (9):
- ABCA7 (ATP binding cassette subfamily A member 7): enables, IDA (part of phospholipid translocation; has input 1,2-dioleoyl-sn-glycero-3-phospho-L-serine) PMID:24097981; IBA; IEA
- ATP8B1 (ATPase phospholipid transporting 8B1): enables, EXP PMID:17948906; IEA
- ATP8A2 (ATPase phospholipid transporting 8A2): enables, IEA
- ATP8A1 (ATPase phospholipid transporting 8A1): enables, EXP PMID:31416931; IEA
- ATP8B3 (ATPase phospholipid transporting 8B3): enables, ISS; IEA
- ABCA1 (ATP binding cassette subfamily A member 1): enables, IDA (part of phospholipid translocation; has input 1,2-dioleoyl-sn-glycero-3-phospho-L-serine) PMID:24097981; IBA; IEA
- ATP11A (ATPase phospholipid transporting 11A): enables, EXP PMID:25315773; EXP PMID:25947375; EXP PMID:26567335; EXP PMID:30018401; 1 more
- ATP11B (ATPase phospholipid transporting 11B (putative)): enables, EXP PMID:30018401; IEA
- ATP11C (ATPase phospholipid transporting 11C (ATP11C blood group)): enables, EXP PMID:24904167; EXP PMID:25315773; EXP PMID:26567335; EXP PMID:32493773; 1 more

GO term: phosphatidylserine floppase activity
Catalysis of the movement of phosphatidylserine from the cytosolic to the exoplasmic leaflet of a membrane, using energy from the hydrolysis of ATP.
Identifier: GO:0090556
Synonyms: phosphatidylserine floppase activity (cytosolic to exoplasmic leaflet)
Parent terms: is a floppase activity
